# primary ovarian insufficiency 13

Organism: Mus musculus
Source: Rat Genome Database disease ontology annotations
Evidence codes: IAGP association of genotype and phenotype; ISO sequence orthology

A primary ovarian insufficiency that has material basis in homozygous mutation in the MSH5 gene on chromosome 6p21.

Genes annotated directly (1):
- Msh5 (mutS homolog 5): IAGP from MouseDO; ISO from OMIM

Identifier: DOID:0080870
Synonyms: POF13; premature ovarian failure 13
Parent terms: is a autosomal recessive disease; is a primary ovarian insufficiency
